# heart muscle disease, alcoholic

Organism: Homo sapiens
Source: Harmonizome dataset GAD Gene-Disease Associations
Set type: disease
Association: gene-disease associations curated from genetic association studies
Measurement: genetic association by data aggregation from genome-wide association and other genetic association studies

disease cluster belonging to disease group cardiovascular (Genetic Association Database)

Genes (7):
- ACE (angiotensin I converting enzyme)
- ADH1B (alcohol dehydrogenase 1B (class I), beta polypeptide)
- ADH1C (alcohol dehydrogenase 1C (class I), gamma polypeptide)
- AGTR1 (angiotensin II receptor type 1)
- ALDH2 (aldehyde dehydrogenase 2 family member)
- CYP11B2 (cytochrome P450 family 11 subfamily B member 2)
- CYP2E1 (cytochrome P450 family 2 subfamily E member 1)
